Relations of Homo sapiens CTNNB1 in curated interaction databases, through Pathway Commons (part 2 of 2)

CTNNB1 interacts with NEK8 (BIND) [PMID 15304487]; NEURL2 (BioGRID/HPRD) [PMID 14960280, 35551201]; NF2 (HPRD) [PMID 12695331]; NFKB1 (BIND/IntAct/BioGRID/HPRD) [PMID 15829968, 19358846, 25241761]; NFKB2 (BIND) [PMID 15592430, 15829968]; NFKBIA (DIP) [PMID 24509793]; NFYA (BioGRID) [PMID 35831314]; NFYB (BioGRID) [PMID 35831314]; NFYC (BioGRID) [PMID 35831314]; NHERF1 (BioGRID/HPRD) [PMID 12830000]; NHERF2 (IntAct/BioGRID) [PMID 27173435]; NHS (BioGRID) [PMID 34079125]; NHSL1 (BioGRID) [PMID 34079125]; NIPSNAP2 (BioGRID/HPRD) [PMID 16212417, 31536960]; NLK (BioGRID) [PMID 12556497]; NNT (BioGRID) [PMID 31536960]; NOC3L (BIND) [PMID 15592430, 15829968]; NONO (BioGRID) [PMID 16230076, 27684187]; NOS3 (IntAct) [PMID 25062958]; NOTCH1 (IntAct/BioGRID) [PMID 19000719, 33189893]; NPM1 (BioGRID) [PMID 27684187, 35831314]; NPRL2 (BioGRID) [PMID 27684187]; NR2F6 (BIND) [PMID 15829968]; NR3C1 (BioGRID) [PMID 33961781]; NR4A1 (BioGRID) [PMID 21986938, 26359353].
CTNNB1 interacts with NR5A1 (BioGRID/HPRD) [PMID 12554773]; NR5A2 (BIND/IntAct/DIP) [PMID 15327767, 22187462]; NRAS (IntAct/BioGRID) [PMID 30194290]; NRIP1 (BIND) [PMID 15304487]; NSD2 (BioGRID) [PMID 22028615]; NSFL1C (BioGRID) [PMID 34079125]; NT5E (BioGRID) [PMID 27684187]; NTRK1 (IntAct/BioGRID) [PMID 25921289, 35384245]; NTRK3 (IntAct/BioGRID) [PMID 35384245]; NUDC (BioGRID) [PMID 27684187]; NUDCD1 (IntAct) [PMID 29021621]; NUDT5 (IntAct/BioGRID) [PMID 27173435]; NUMA1 (BioGRID) [PMID 27684187]; NUMB (IntAct/DIP) [PMID 24561623]; NUP214 (BioGRID) [PMID 27684187]; NUP93 (BioGRID) [PMID 27684187]; NUP98 (BIND/BioGRID) [PMID 15592430, 15829968, 27684187]; NXF1 (BioGRID) [PMID 22658674]; OAZ1 (BIND) [PMID 15829968]; OBSL1 (BioGRID) [PMID 24711643]; OCLN (BioGRID) [PMID 34079125]; OSGEPL1 (BIND) [PMID 15735679]; OSTM1 (BIND) [PMID 15735679]; OTUB1 (BioGRID) [PMID 30323974, 35354355]; OTUB2 (BioGRID) [PMID 30323974].
CTNNB1 interacts with OTUD1 (BioGRID) [PMID 30323974]; OTUD7B (BioGRID) [PMID 30323974]; OVOL2 (BioGRID) [PMID 35896951]; OXA1L (BioGRID) [PMID 27684187]; P4HA1 (BioGRID) [PMID 31536960]; P4HB (BioGRID) [PMID 27684187]; PA2G4 (BioGRID) [PMID 27684187]; PABPC1 (BioGRID) [PMID 27684187]; PABPC4 (BioGRID) [PMID 27684187]; PAN2 (BioGRID) [PMID 30323974]; PARD3 (IntAct/DIP/BioGRID) [PMID 17057644, 25241761, 25344754, 27684187, 34079125]; PARD3B (BioGRID) [PMID 34079125]; PARK7 (BioGRID) [PMID 27684187]; PARP1 (BioGRID) [PMID 16230076, 27684187, 35013556, 35831314]; PARP11 (BioGRID) [PMID 30323974]; PARP2 (IntAct) [PMID 21812934]; PAX3 (HPRD) [PMID 15729346]; PAX5 (BioGRID) [PMID 35271311]; PAXBP1 (BIND) [PMID 15304487]; PBDC1 (IntAct) [PMID 20195357]; PBK (BIND) [PMID 15592430]; PC (BIND) [PMID 15592430, 15829968]; PCBP1 (BIND/BioGRID) [PMID 15735679, 27684187]; PCBP2 (BioGRID) [PMID 27684187]; PCM1 (BioGRID) [PMID 19223551, 32062451].
CTNNB1 interacts with PCNA (BioGRID) [PMID 27684187]; PDCD6IP (BioGRID) [PMID 27684187]; PDE10A (BIND) [PMID 15735679]; PDIA3 (BioGRID) [PMID 27684187]; PDLIM5 (BioGRID) [PMID 27684187]; PDLIM7 (BioGRID) [PMID 35271311]; PECAM1 (IntAct/BioGRID/HPRD) [PMID 10801826, 25241761]; PENK (BIND) [PMID 15592430]; PFKP (BIND) [PMID 15592430, 15829968]; PGK1 (BioGRID) [PMID 27684187]; PHB2 (IntAct/BioGRID) [PMID 17353931]; PHGDH (IntAct/BioGRID) [PMID 27684187, 28877994]; PHLDB2 (BioGRID) [PMID 27684187]; PICK1 (HPRD) [PMID 15811349]; PIK3AP1 (BIND) [PMID 15592430, 15829968]; PIK3CA (BioGRID) [PMID 16219695, 27684187]; PIK3R1 (IntAct/BioGRID/HPRD) [PMID 10477752, 11716761, 25241761]; PIK3R5 (BIND) [PMID 15304487]; PIN1 (BIND/BioGRID/HPRD) [PMID 11533658, 15829968]; PIPOX (HPRD) [PMID 16212417]; PITX2 (IntAct/BioGRID/HPRD) [PMID 12464179, 19174163, 25241761]; PKD1 (BIND/BioGRID/HPRD) [PMID 11113628, 11274246]; PKHD1 (BioGRID) [PMID 25241761, 27684187, 34079125]; PKM (IntAct/DIP/BioGRID) [PMID 22056988, 27485204, 27684187, 29463646, 35973989]; PKN1 (BioGRID) [PMID 36736316].
CTNNB1 interacts with PKP2 (BioGRID/HPRD) [PMID 11790773, 27684187, 33742119, 34079125]; PKP3 (BioGRID) [PMID 27684187]; PKP4 (IntAct/BioGRID) [PMID 12047349, 27684187, 33961781, 34079125]; PLCH1 (BioGRID) [PMID 34079125]; PLEKHA4 (BioGRID) [PMID 31091453]; PLEKHA5 (BioGRID) [PMID 34079125]; PLEKHA6 (BioGRID) [PMID 27684187, 34079125]; PLEKHA7 (IntAct/BioGRID) [PMID 28877994, 34079125]; PLEKHB1 (BIND) [PMID 15592430, 15829968]; PLK1 (BioGRID/HPRD) [PMID 19001871, 21610149]; PML (BioGRID) [PMID 12384561, 22155184, 34625711]; PNKP (BIND) [PMID 15829968]; PNO1 (BioGRID) [PMID 27684187]; POLDIP3 (BioGRID) [PMID 27684187]; POLR1C (BioGRID) [PMID 27684187]; POLR2A (BioGRID) [PMID 27684187]; POLR2E (HPRD) [PMID 16212417]; POLR2H (BioGRID) [PMID 35831314]; POU5F1 (BioGRID) [PMID 23539445, 32803659]; PPARG (BioGRID) [PMID 15665104, 19495794, 24735796, 25168821]; PPIA (BioGRID) [PMID 28790108]; PPIE (BioGRID) [PMID 27684187]; PPM1A (BIND/IntAct/HPRD) [PMID 10644691]; PPP1CB (BioGRID) [PMID 27684187]; PPP1R12A (BioGRID) [PMID 27684187].
CTNNB1 interacts with PPP1R12B (BioGRID) [PMID 27684187]; PPP1R13B (BioGRID) [PMID 34079125]; PPP2R1A (BioGRID) [PMID 27684187]; PPP2R5A (BioGRID) [PMID 35831314]; PRC1 (BioGRID) [PMID 26941395]; PRCP (BIND) [PMID 15592430, 15829968]; PRDX5 (BioGRID) [PMID 27684187]; PRICKLE4 (BIND) [PMID 15735679]; PRKCA (IntAct/BioGRID) [PMID 21949397, 21952047]; PRKCG (BioGRID) [PMID 25639486]; PRKDC (BioGRID) [PMID 27684187, 35831314]; PRKN (BioGRID) [PMID 25877876, 35509820]; PROM1 (IntAct) [PMID 23084749]; PROP1 (BioGRID) [PMID 16678101]; PRPF19 (BioGRID) [PMID 27684187]; PRPF38B (IntAct/BioGRID) [PMID 20195357, 27684187]; PRPF40A (IntAct) [PMID 32814053]; PRPF6 (BioGRID) [PMID 16230076, 27684187]; PSCA (BIND) [PMID 15592430]; PSEN1 (BIND/BioGRID/HPRD) [PMID 9632714, 9738936, 9852041, 10037471, 10341227, 11193155 and 2 more]; PSEN2 (BIND/HPRD) [PMID 10037471]; PSMA5 (BioGRID) [PMID 27684187, 34831298]; PSMB6 (BioGRID) [PMID 27684187]; PSMC3 (BioGRID) [PMID 27684187]; PSMC4 (BIND) [PMID 15829968].
CTNNB1 interacts with PSMC5 (BioGRID) [PMID 27684187]; PSMC6 (BioGRID) [PMID 27684187]; PSMD1 (BioGRID) [PMID 27684187, 34079125]; PSMD4 (BioGRID) [PMID 27684187, 34079125]; PSMD7 (BioGRID) [PMID 30323974]; PSMG1 (BIND) [PMID 15304487]; PTBP3 (IntAct) [PMID 22575643]; PTEN (IntAct/BioGRID) [PMID 20123964, 20372837]; PTGS2 (BioGRID) [PMID 22544606]; PTH1R (IntAct) [PMID 23124878]; PTK2 (BioGRID) [PMID 35831314]; PTK7 (IntAct) [PMID 21132015]; PTMA (BioGRID) [PMID 27684187]; PTN (BioGRID) [PMID 10706604]; PTPA (BioGRID) [PMID 29674637]; PTPN1 (BioGRID/HPRD) [PMID 12377785]; PTPN11 (BioGRID) [PMID 10681592]; PTPN12 (IntAct) [PMID 19167335]; PTPN13 (BioGRID/HPRD) [PMID 10951583]; PTPN14 (BioGRID/HPRD) [PMID 12808048]; PTPN4 (BIND) [PMID 15735679]; PTPN6 (HPRD) [PMID 12571228]; PTPRA (BioGRID) [PMID 32062451]; PTPRB (IntAct) [PMID 19167335]; PTPRC (IntAct) [PMID 12370829, 19167335].
CTNNB1 interacts with PTPRF (BioGRID/HPRD) [PMID 9245795, 11245482, 12095414]; PTPRG (IntAct) [PMID 19167335, 21112398]; PTPRJ (IntAct/BioGRID/HPRD) [PMID 12370829, 19167335]; PTPRK (BioGRID/HPRD) [PMID 8663237]; PTPRM (HPRD) [PMID 7642713]; PTPRO (IntAct) [PMID 19167335]; PTPRU (BioGRID/HPRD) [PMID 9054423, 12501215, 16574648]; PTPRZ1 (BioGRID/HPRD) [PMID 10706604]; PVT1 (BIND) [PMID 15592430]; PXN (IntAct/BioGRID) [PMID 22728435, 27684187, 35831314]; PYGM (BIND) [PMID 15592430, 15829968]; PYGO1 (BioGRID/HPRD) [PMID 11955446, 31073027]; PYGO2 (BioGRID/HPRD) [PMID 16630820, 24360964]; QPCTL (BIND) [PMID 15829968]; RAB11A (BioGRID) [PMID 27684187]; RAB34 (BIND) [PMID 15304487]; RAB35 (BioGRID) [PMID 34079125]; RAB8B (BioGRID) [PMID 12639940]; RABAC1 (IntAct) [PMID 23068607]; RAC1 (BioGRID) [PMID 27345400, 27684187, 31871319]; RAC2 (BioGRID) [PMID 31871319]; RAC3 (BioGRID) [PMID 31871319]; RACK1 (BioGRID) [PMID 27684187]; RAD18 (BioGRID) [PMID 27377895]; RAE1 (BioGRID) [PMID 27684187].
CTNNB1 interacts with RAF1 (BioGRID) [PMID 36244648]; RALGDS (IntAct) [PMID 23175184]; RALY (BioGRID) [PMID 27684187]; RAN (IntAct) [PMID 32814053]; RANBP1 (BioGRID) [PMID 35271311]; RANBP2 (BioGRID) [PMID 27684187]; RAPGEF2 (HPRD) [PMID 10873669]; RARA (BioGRID) [PMID 27684187, 35831314]; RARS1 (BioGRID) [PMID 27684187]; RASGRP2 (BIND) [PMID 15592430, 15829968]; RASSF8 (BioGRID) [PMID 34079125]; RB1CC1 (BioGRID) [PMID 22751121]; RBBP5 (BioGRID) [PMID 16510874, 16510875, 20937768]; RBFOX2 (HPRD) [PMID 17289029]; RBL1 (BIND) [PMID 15592430, 15829968]; RBM14 (BioGRID) [PMID 35831314]; RBM17 (BioGRID) [PMID 27684187]; RBM39 (IntAct/BioGRID) [PMID 20195357, 27684187]; RBMX (BioGRID) [PMID 16230076]; RBX1 (IntAct) [PMID 18805092]; RELA (BIND/IntAct/DIP/BioGRID) [PMID 15592430, 15829968, 23273993, 24072822, 24509793, 35831314]; RET (BIND/BioGRID) [PMID 15592430, 15829968, 19223551, 32062451]; RHOA (IntAct/BioGRID) [PMID 31871319, 31980649]; RHOB (BioGRID) [PMID 31871319]; RHOD (BioGRID) [PMID 31871319].
CTNNB1 interacts with RHOF (BioGRID) [PMID 31871319]; RHOG (BioGRID) [PMID 31871319]; RHOJ (BioGRID) [PMID 31871319]; RHOQ (BioGRID) [PMID 31871319]; RHOU (BioGRID) [PMID 31871319]; RIOK1 (BIND) [PMID 15735679]; RND1 (BioGRID) [PMID 31871319]; RND2 (BioGRID) [PMID 31871319]; RND3 (BioGRID) [PMID 31871319]; RNF128 (BioGRID) [PMID 35035697]; RNF138 (BioGRID) [PMID 27684187]; RNF14 (IntAct/BioGRID) [PMID 23449499]; RNF220 (BioGRID) [PMID 25266658]; RNF4 (BioGRID) [PMID 27653698, 29180619]; RNF6 (BioGRID) [PMID 27684187]; RNF8 (BioGRID) [PMID 32549753]; RNGTT (BIND) [PMID 15735679]; RNPS1 (BioGRID) [PMID 27684187]; RPA1 (BioGRID) [PMID 27684187]; RPA2 (BioGRID) [PMID 27684187]; RPL10 (BioGRID) [PMID 27684187]; RPL10A (BioGRID) [PMID 27684187]; RPL11 (BioGRID) [PMID 27684187]; RPL12 (BioGRID) [PMID 27684187]; RPL13 (BioGRID) [PMID 27684187].
CTNNB1 interacts with RPL18 (BioGRID) [PMID 27684187]; RPL18A (BioGRID) [PMID 27684187]; RPL21 (IntAct) [PMID 20195357]; RPL23 (BioGRID) [PMID 27684187]; RPL23A (BioGRID) [PMID 27684187]; RPL28 (BioGRID) [PMID 27684187]; RPL3 (BioGRID) [PMID 27684187]; RPL30 (BioGRID) [PMID 27684187]; RPL31 (BioGRID) [PMID 27684187]; RPL35A (BioGRID) [PMID 27684187]; RPL39 (BIND) [PMID 15735679]; RPL4 (BioGRID) [PMID 27684187]; RPL41 (IntAct) [PMID 20195357]; RPL7A (BioGRID) [PMID 27684187]; RPL8 (BioGRID) [PMID 27684187]; RPL9 (BioGRID) [PMID 27684187]; RPL9P7 (BioGRID) [PMID 27684187]; RPL9P8 (BioGRID) [PMID 27684187]; RPLP0 (BioGRID) [PMID 27684187]; RPLP2 (BioGRID) [PMID 15492215, 27684187]; RPN1 (IntAct) [PMID 28877994]; RPRD1B (IntAct) [PMID 28877994]; RPRM (BIND) [PMID 15735679]; RPS10 (BioGRID) [PMID 27684187]; RPS11 (BioGRID) [PMID 27684187].
CTNNB1 interacts with RPS14 (BioGRID) [PMID 27684187]; RPS15A (BioGRID) [PMID 27684187]; RPS16 (BioGRID) [PMID 27684187]; RPS17 (BioGRID) [PMID 27684187]; RPS2 (BioGRID) [PMID 27684187]; RPS20 (BioGRID) [PMID 27684187]; RPS24 (BioGRID) [PMID 27684187]; RPS27 (BioGRID) [PMID 27684187]; RPS27A (DIP/BioGRID) [PMID 24561623, 27684187]; RPS28 (BioGRID) [PMID 27684187]; RPS3 (BioGRID) [PMID 27684187]; RPS3A (BioGRID) [PMID 27684187]; RPS4X (BioGRID) [PMID 27684187]; RPS5 (BioGRID) [PMID 27684187]; RPS6 (BioGRID) [PMID 27684187]; RPS8 (BioGRID) [PMID 27684187]; RPS9 (BIND) [PMID 15829968]; RPSA (IntAct/BioGRID/HPRD) [PMID 15492215, 16212417, 27684187, 28877994]; RRBP1 (IntAct) [PMID 28877994]; RRM1 (BIND) [PMID 15592430, 15829968]; RRM2B (BIND) [PMID 15592430]; RSPRY1 (IntAct) [PMID 28877994]; RTN4 (BioGRID) [PMID 27684187]; RUNX1 (BioGRID) [PMID 27684187]; RUNX2 (BioGRID) [PMID 27684187].
CTNNB1 interacts with RUNX3 (IntAct) [PMID 18772112]; RUVBL1 (IntAct/DIP/BioGRID/HPRD) [PMID 9843967, 16510874, 16510875, 18087039, 27684187]; RUVBL2 (BIND/DIP/BioGRID/HPRD) [PMID 11080158, 15829968, 16699503, 18087039, 20603076, 27684187]; RXRA (IntAct/BioGRID/HPRD) [PMID 12771132, 25241761, 27684187]; RYK (BioGRID) [PMID 21875946]; SAFB (IntAct) [PMID 28877994]; SALL1 (HPRD) [PMID 15158448]; SAPCD1 (IntAct/BioGRID) [PMID 26186194, 28514442, 33961781]; SARS2 (BIND) [PMID 15829968]; SATB1 (IntAct/DIP/BioGRID) [PMID 20126258]; SCARA5 (BIND) [PMID 15592430]; SCRIB (IntAct/BioGRID) [PMID 24550280, 34079125]; SDC4 (IntAct) [PMID 28877994]; SDCBP (HPRD) [PMID 11179419]; SEC13 (IntAct/BioGRID) [PMID 27684187, 28877994]; SEC16A (BioGRID) [PMID 27684187]; SEC23A (IntAct/HPRD) [PMID 16212417, 28877994]; SEC23B (IntAct) [PMID 28877994]; SEC24B (BioGRID) [PMID 27684187]; SEC24C (IntAct/BioGRID) [PMID 27684187, 28877994]; SEC61B (HPRD) [PMID 16212417]; SEC62 (BioGRID) [PMID 33858476]; SEC63 (BIND/HPRD) [PMID 15735679, 16630820]; SEH1L (IntAct) [PMID 28877994]; SEMA7A (IntAct) [PMID 28877994].
CTNNB1 interacts with SEPHS1 (IntAct) [PMID 28877994]; SEPTIN2 (IntAct) [PMID 28877994]; SEPTIN7 (IntAct) [PMID 28877994]; SERBP1 (BioGRID) [PMID 15492215, 27684187]; SERPINH1 (IntAct) [PMID 28877994]; SET (IntAct/BioGRID/HPRD) [PMID 16212417, 27684187, 28877994]; SETD1A (IntAct) [PMID 28877994]; SF1 (BIND/IntAct) [PMID 15592430, 15829968, 28877994]; SFN (BioGRID) [PMID 26147002, 27684187]; SFPQ (IntAct/BioGRID) [PMID 27684187, 28877994]; SGF29 (IntAct) [PMID 28877994]; SGK1 (BIND) [PMID 15735679]; SGTA (IntAct) [PMID 28877994]; SH3GL1 (IntAct) [PMID 28877994]; SH3KBP1 (IntAct) [PMID 20195357, 28877994]; SHARPIN (BioGRID) [PMID 33159601]; SHKBP1 (IntAct) [PMID 28877994]; SHMT2 (BioGRID) [PMID 31536960]; SHROOM3 (BioGRID) [PMID 34079125]; SIAH1 (BioGRID) [PMID 20181957, 24882689, 27871173, 28481365, 32671611]; SIGLEC12 (BIND) [PMID 15829968]; SIPA1L1 (BioGRID) [PMID 27684187, 34079125]; SIPA1L2 (BioGRID) [PMID 34079125]; SIPA1L3 (IntAct/BioGRID) [PMID 27684187, 28877994, 34079125]; SIRT1 (IntAct/DIP/BioGRID) [PMID 20439735].
CTNNB1 interacts with SIRT6 (BioGRID) [PMID 34244565]; SKP1 (IntAct/BioGRID/HPRD) [PMID 9990852, 11389839, 12820959, 18805092, 21466614, 25241761 and 1 more]; SLAMF7 (IntAct/BioGRID) [PMID 28514442, 33961781]; SLBP (IntAct) [PMID 28877994]; SLC1A2 (BIND) [PMID 15592430, 15829968]; SLC25A1 (BioGRID) [PMID 27684187]; SLC25A11 (BioGRID) [PMID 27684187]; SLC25A13 (BioGRID) [PMID 27684187]; SLC25A19 (BIND) [PMID 15304487]; SLC25A3 (BioGRID) [PMID 27684187]; SLC25A5 (BioGRID) [PMID 27684187]; SLC30A9 (BioGRID) [PMID 36055981]; SLC35F6 (BIND) [PMID 15735679]; SLC37A1 (BIND) [PMID 15304487]; SLC3A2 (BIND) [PMID 15592430, 15829968]; SLC6A5 (BIND) [PMID 15592430, 15829968]; SLIRP (BioGRID) [PMID 33961781]; SMAD2 (BioGRID/HPRD) [PMID 12000714, 20571128, 23246962, 27684187, 35831314]; SMAD3 (BioGRID/HPRD) [PMID 12000714, 20571128, 21965288, 22241478, 27684187, 35831314]; SMAD4 (BioGRID/HPRD) [PMID 12000714]; SMAD7 (BioGRID/HPRD) [PMID 15684397, 18593713]; SMARCA4 (IntAct/DIP/BioGRID/HPRD) [PMID 11532957, 19571879, 29463646]; SMARCA5 (BioGRID) [PMID 16510874, 16510875, 27684187]; SMN1 (IntAct) [PMID 28877994]; SMN2 (IntAct) [PMID 28877994].
CTNNB1 interacts with SMTN (IntAct) [PMID 28877994]; SMURF1 (BioGRID) [PMID 26015066]; SNAP23 (BioGRID) [PMID 34079125]; SNCA (BioGRID) [PMID 36634849]; SND1 (BioGRID) [PMID 31536960]; SNRNP70 (IntAct) [PMID 28877994]; SNRPA (BIND) [PMID 15829968]; SNRPD1 (BioGRID) [PMID 15492215]; SNRPD2 (BIND/BioGRID) [PMID 15829968, 27684187]; SNW1 (IntAct) [PMID 28877994]; SNX3 (BIND) [PMID 15735679]; SNX9 (IntAct) [PMID 28877994]; SOCS1 (IntAct/BioGRID) [PMID 31980649]; SOCS2 (BioGRID) [PMID 28883622]; SOD1 (BIND) [PMID 15304487]; SORBS1 (IntAct/BioGRID) [PMID 28877994, 34079125]; SORBS2 (IntAct/BioGRID) [PMID 28877994, 34079125]; SOX1 (BioGRID/HPRD) [PMID 15110721, 22767186]; SOX17 (IntAct/HPRD) [PMID 15163629, 17875931]; SOX2 (IntAct/BioGRID) [PMID 23539445, 23667531, 34732716]; SOX6 (BioGRID) [PMID 17412698]; SP1 (BioGRID) [PMID 24798214, 30181396]; SP110 (BIND) [PMID 15735679]; SPECC1 (BioGRID) [PMID 27684187]; SPECC1L (BioGRID) [PMID 27684187].
CTNNB1 interacts with SPEG (BIND) [PMID 15735679]; SPI1 (BIND) [PMID 15592430, 15829968]; SPINT1 (IntAct) [PMID 28877994]; SPN (HPRD) [PMID 15003504]; SPRED1 (IntAct) [PMID 32814053]; SPSB4 (BioGRID) [PMID 33961781]; SPTAN1 (IntAct/BioGRID) [PMID 28877994, 34079125]; SPTBN1 (IntAct) [PMID 28877994]; SPTBN4 (BIND) [PMID 15829968]; SQSTM1 (IntAct/BioGRID) [PMID 28877994, 33545068, 36336731]; SRC (IntAct/DIP/BioGRID/HPRD) [PMID 11279024, 22056988, 23246962, 28877994]; SRCIN1 (BioGRID) [PMID 34079125]; SREBF1 (BIND) [PMID 15304487]; SRP9 (BioGRID) [PMID 27684187]; SRRM2 (IntAct/BioGRID) [PMID 27684187, 28877994]; SRRT (IntAct) [PMID 28877994]; SSR1 (IntAct) [PMID 28877994]; SSRP1 (BioGRID) [PMID 27684187]; STAR (BIND) [PMID 15592430]; STAT1 (BioGRID) [PMID 27684187]; STAU1 (BioGRID) [PMID 27684187]; STIP1 (BioGRID) [PMID 27684187, 33239621]; STK11IP (BIND) [PMID 15735679]; STK39 (IntAct) [PMID 20195357]; STK4 (IntAct) [PMID 23386615].
CTNNB1 interacts with STOML2 (IntAct) [PMID 28877994]; STON2 (IntAct) [PMID 28877994]; STRN3 (IntAct/BioGRID) [PMID 24255178]; STUB1 (BioGRID) [PMID 27684187, 29326975, 33431799]; SUB1 (BioGRID) [PMID 35831314]; SUCLG1 (BioGRID) [PMID 27684187]; SUV39H1 (BioGRID) [PMID 21726809]; SVIL (BioGRID) [PMID 27684187]; SYNCRIP (BioGRID) [PMID 27684187]; SYNJ1 (BIND) [PMID 15304487]; SYT8 (BIND) [PMID 15592430, 15829968]; TADA2A (BioGRID) [PMID 18059173]; TADA3 (BioGRID) [PMID 18059173]; TANC1 (BioGRID) [PMID 34079125]; TANC2 (BioGRID) [PMID 34079125]; TAOK1 (BIND) [PMID 15304487]; TARDBP (BioGRID) [PMID 27684187]; TASOR2 (BIND) [PMID 15592430, 15829968]; TAX1BP1 (BioGRID) [PMID 27684187]; TAX1BP3 (IntAct/BioGRID/HPRD) [PMID 12874278, 18835279, 20211142, 33961781]; TBC1D17 (BIND) [PMID 15829968]; TBC1D3 (BIND) [PMID 15304487]; TBL1X (IntAct/BioGRID/HPRD) [PMID 11389839, 18193033, 25241761, 33054136]; TBL1XR1 (BioGRID) [PMID 18193033, 28588275]; TBX3 (BioGRID) [PMID 27684187].
CTNNB1 interacts with TBX5 (IntAct) [PMID 23245941]; TBXA2R (BIND) [PMID 15829968]; TCERG1 (BioGRID) [PMID 35271311]; TCF3 (HPRD) [PMID 9488439, 12107263]; TCF4 (IntAct/DIP/BioGRID/HPRD) [PMID 9488439, 11713476, 11955446, 12657632, 12727872, 15060161 and 34 more]; TCF7 (IntAct/BioGRID) [PMID 16442529, 17510365, 19358846, 25678599, 27684187]; TCF7L1 (IntAct/BioGRID/HPRD) [PMID 11136974, 11266540, 15327769, 29540185]; TCF7L2 (BIND/IntAct/DIP/BioGRID/HPRD) [PMID 11713475, 11713476, 15294866, 15525529, 15592430, 15829968 and 29 more]; TCN1 (BIND) [PMID 15592430, 15829968]; TCP1 (BioGRID) [PMID 27684187]; TEAD4 (BioGRID) [PMID 33643786]; TERT (IntAct/DIP) [PMID 19571879]; TES (BioGRID) [PMID 28378594]; TFAM (BioGRID) [PMID 31536960]; TFAP2A (BioGRID/HPRD) [PMID 15331612]; TFEB (BIND) [PMID 15735679]; TFF1 (BIND) [PMID 15304487]; TFG (HPRD) [PMID 16212417]; TFPT (BIND) [PMID 15829968]; TGFB1 (BIND) [PMID 15829968]; TGFBR1 (HPRD) [PMID 12000714]; TGFBR2 (BioGRID/HPRD) [PMID 12000714]; TGIF1 (IntAct) [PMID 25873176]; TGM2 (HPRD) [PMID 16212417]; TGOLN2 (BioGRID) [PMID 35696571].
CTNNB1 interacts with THRAP3 (BioGRID) [PMID 27684187]; TJP1 (BioGRID/HPRD) [PMID 9214391, 27684187, 34079125]; TJP2 (BioGRID) [PMID 34079125]; TLE1 (IntAct/BioGRID) [PMID 9751710, 24596249]; TLE3 (BioGRID) [PMID 29374067]; TLN1 (BioGRID) [PMID 27684187, 35831314]; TM9SF3 (BIND) [PMID 15592430, 15829968]; TMEM41B (BIND) [PMID 15592430, 15829968]; TMEM50B (BIND) [PMID 15304487]; TMOD3 (BioGRID) [PMID 27684187]; TMPO (IntAct/BioGRID) [PMID 16858403, 27684187]; TNF (BIND) [PMID 15735679]; TNFAIP3 (BIND/BioGRID) [PMID 15735679, 30323974]; TNFRSF10B (BIND) [PMID 15592430]; TNIK (IntAct) [PMID 19816403]; TNRC6B (IntAct) [PMID 20195357]; TNS1 (BIND) [PMID 15735679]; TOB1 (BioGRID) [PMID 16890162]; TOLLIP (BioGRID) [PMID 33545068]; TOP1 (BioGRID) [PMID 35831314]; TOP2A (IntAct/BioGRID) [PMID 16230076, 17983804, 27684187]; TOR1A (IntAct) [PMID 32814053]; TP53BP2 (IntAct/DIP/BioGRID) [PMID 25344754, 34079125]; TP53I3 (BIND) [PMID 15735679]; TP53INP1 (BIND) [PMID 15592430].
CTNNB1 interacts with TP63 (IntAct) [PMID 12692135]; TPM1 (BioGRID) [PMID 27684187]; TPM3 (BioGRID) [PMID 27684187]; TRAF4 (BioGRID) [PMID 24990246]; TRAF6 (BioGRID) [PMID 31262711, 36336731]; TRERF1 (BIND) [PMID 15735679]; TRIB2 (IntAct) [PMID 25311538]; TRIB3 (BioGRID) [PMID 31995275]; TRIM21 (BioGRID) [PMID 35249870]; TRIM25 (BioGRID) [PMID 29117863]; TRIM26 (BioGRID) [PMID 36707504]; TRIM28 (BioGRID/HPRD) [PMID 16212417, 27684187]; TRIM3 (HPRD) [PMID 15574752]; TRIM33 (BioGRID) [PMID 25639486]; TRIM37 (BioGRID) [PMID 26395261]; TRIM5 (BIND) [PMID 15592430, 15829968]; TRIM55 (BIND/BioGRID) [PMID 15592430, 31391242]; TRIM58 (BioGRID) [PMID 31747856]; TRIM6 (BIND) [PMID 15592430, 15829968]; TRIM63 (BioGRID) [PMID 31391242]; TRIM67 (BioGRID) [PMID 36215168]; TRIP10 (HPRD) [PMID 16343437]; TRRAP (BioGRID) [PMID 16510874, 16510875, 18347063]; TSC1 (IntAct/BioGRID) [PMID 21653829]; TSC22D1 (BioGRID) [PMID 35271311].
CTNNB1 interacts with TSEN34 (BIND) [PMID 15829968]; TSGA10 (BIND) [PMID 15735679]; TSPAN32 (BIND) [PMID 15592430, 15829968]; TSSK1B (IntAct/BioGRID) [PMID 32707033]; TTYH1 (BIND) [PMID 15829968]; TUBA1A (BioGRID) [PMID 15492215]; TUBB (BioGRID/HPRD) [PMID 17289029, 27684187]; TUBB4B (BioGRID) [PMID 27684187, 35271311]; TXN (BioGRID) [PMID 27684187]; TXNL1 (BioGRID) [PMID 34079125]; TYRO3 (IntAct/BioGRID) [PMID 35384245]; U2AF2 (HPRD) [PMID 17289029]; UACA (BioGRID) [PMID 27684187]; UBA1 (IntAct) [PMID 18805092]; UBA52 (DIP) [PMID 24561623]; UBB (DIP) [PMID 24561623]; UBC (IntAct/DIP) [PMID 24561623]; UBD (BioGRID) [PMID 36152057]; UBE2B (BioGRID) [PMID 18339854, 22705350]; UBE2D1 (BioGRID) [PMID 18851830]; UBE2D2 (IntAct) [PMID 18805092]; UBE2I (DIP) [PMID 18087039]; UBE2L6 (BioGRID) [PMID 27684187]; UBE2N (BioGRID) [PMID 27684187]; UBE2R2 (BioGRID) [PMID 27044868].
CTNNB1 interacts with UBE2S (BioGRID) [PMID 29674637, 35637955]; UBE3A (BioGRID) [PMID 27902311, 29263404, 35045253]; UBR5 (IntAct/BioGRID) [PMID 21118991, 28689657, 32914356]; UBTD1 (BioGRID) [PMID 30804013]; UCHL1 (BioGRID) [PMID 19536331]; UCHL3 (BioGRID) [PMID 27684187]; UCHL5 (BioGRID) [PMID 30726867]; UHRF2 (IntAct/BioGRID) [PMID 21952639]; ULBP3 (BIND) [PMID 15735679]; UNK (BioGRID) [PMID 25737280]; UQCRB (BioGRID) [PMID 27684187]; UQCRC1 (BioGRID) [PMID 31536960]; URB1 (BIND) [PMID 15304487]; URB1-AS1 (BIND) [PMID 15304487]; USO1 (BioGRID) [PMID 27684187]; USP10 (BioGRID) [PMID 30323974]; USP11 (BioGRID) [PMID 30323974]; USP13 (BioGRID) [PMID 30323974]; USP15 (BioGRID) [PMID 26884171, 30323974]; USP17L2 (BioGRID) [PMID 30323974]; USP18 (BioGRID) [PMID 30323974]; USP2 (BioGRID) [PMID 30323974, 33314748]; USP20 (BioGRID) [PMID 30323974]; USP21 (BioGRID) [PMID 30323974]; USP29 (BioGRID) [PMID 30323974].
CTNNB1 interacts with USP30 (BioGRID) [PMID 30323974]; USP33 (BioGRID) [PMID 30323974]; USP36 (BioGRID) [PMID 30323974]; USP37 (BioGRID) [PMID 30323974]; USP39 (BioGRID) [PMID 36707504]; USP4 (BioGRID) [PMID 26189775, 30323974]; USP43 (BioGRID) [PMID 30323974]; USP49 (BioGRID) [PMID 30323974]; USP53 (BioGRID) [PMID 30323974]; USP54 (BioGRID) [PMID 34079125]; USP6NL (BioGRID) [PMID 34079125]; USP7 (BioGRID) [PMID 29045831, 31130994, 31519875, 31527801, 32601462, 33742119]; USP9X (BioGRID/HPRD) [PMID 10620020, 14742711, 26717875, 27783990, 31073027, 34097426]; UTP14A (BioGRID) [PMID 27684187]; UTRN (BioGRID) [PMID 34079125]; UVRAG (BIND) [PMID 15592430, 15829968]; VASP (BioGRID) [PMID 27684187]; VCL (BioGRID) [PMID 9405455, 22720799, 27684187, 35831314]; VCP (BioGRID) [PMID 34079125]; VCPIP1 (BioGRID) [PMID 34079125]; VDAC2 (BioGRID) [PMID 31536960]; VDR (DIP) [PMID 17517646]; VEZT (BioGRID/HPRD) [PMID 11080149]; VHL (IntAct/DIP) [PMID 16983094]; VIM (BIND) [PMID 15592430, 15829968].
CTNNB1 interacts with VIRMA (BioGRID) [PMID 29507755]; VRK3 (BioGRID) [PMID 27684187]; WBP2 (BioGRID) [PMID 27578003]; WDR1 (BioGRID) [PMID 32601462]; WDR5 (BioGRID) [PMID 33022573]; WEE1 (BIND) [PMID 15592430, 15829968]; WNK1 (HPRD) [PMID 17289029]; WRNIP1 (BIND) [PMID 15735679]; WWP2 (BioGRID) [PMID 27684187]; WWTR1 (IntAct) [PMID 22234184, 23245942]; XAB2 (BIND/HPRD) [PMID 15829968, 17289029]; XPO1 (BioGRID) [PMID 26673895, 27684187]; XRCC5 (BioGRID/HPRD) [PMID 16212417, 27684187, 35831314]; XRCC6 (BioGRID) [PMID 27684187, 35831314]; YAP1 (IntAct/BioGRID) [PMID 21376238, 22234184, 23245941, 24976009, 27173435, 27684187 and 3 more]; YBX1 (BioGRID) [PMID 27684187, 35831314]; YES1 (IntAct) [PMID 23245941]; YOD1 (BioGRID) [PMID 30323974]; YWHAE (BioGRID) [PMID 27684187]; YWHAQ (BioGRID) [PMID 27684187]; YWHAZ (IntAct/BioGRID) [PMID 15492215, 17287208, 22912335, 27684187]; ZBTB18 (IntAct) [PMID 35800763]; ZBTB2 (BioGRID) [PMID 33961781]; ZBTB25 (BioGRID) [PMID 33961781]; ZBTB33 (BioGRID) [PMID 21670201].
CTNNB1 interacts with ZC3H11A (BioGRID) [PMID 35271311]; ZFAT (BIND) [PMID 15592430]; ZFP82 (BioGRID) [PMID 33961781]; ZFYVE9 (IntAct/BioGRID/HPRD) [PMID 15231748]; ZIC3 (IntAct/BioGRID) [PMID 25402006]; ZMIZ1 (BioGRID) [PMID 26522984]; ZMIZ2 (BioGRID) [PMID 31527801]; ZNF302 (BIND) [PMID 15829968]; ZNF326 (BioGRID) [PMID 27684187, 30691485]; ZNF610 (BIND) [PMID 15829968]; ZNF613 (BIND) [PMID 15829968]; ZNF639 (BioGRID) [PMID 33961781]; ZNF880 (BIND) [PMID 15829968]; ZPR1 (BIND) [PMID 15592430, 15829968]; ZRANB1 (BioGRID) [PMID 35944360].
CTNNB1 is in a complex with ACTN1 (CORUM) [PMID 11113628]; AFDN (CORUM) [PMID 26568295]; AMOT (CORUM) [PMID 25466890]; APC (CORUM) [PMID 10906131, 11157977, 16188939]; AR (CORUM) [PMID 21885566]; AXIN1 (CORUM) [PMID 10906131, 11157977, 11818547, 16188939, 27046831]; BCAR1 (CORUM) [PMID 11113628]; BCL9 (CORUM) [PMID 25312469]; CDH1 (CORUM) [PMID 11113628, 14718571, 16038619, 16184169, 26701804]; CDH11 (CORUM) [PMID 25466890]; CDH2 (CORUM) [PMID 15908431]; CDH5 (CORUM) [PMID 17057644, 18662404]; CREBBP (CORUM) [PMID 15782138]; CTNNA1 (CORUM) [PMID 14993280]; CTNNAL1 (CORUM) [PMID 14993280]; CTNNBIP1 (CORUM) [PMID 21885566]; CTNND1 (CORUM) [PMID 25466890]; DDX5 (CORUM) [PMID 28751441]; DLG5 (CORUM) [PMID 12657639]; DLL1 (CORUM) [PMID 15908431]; DNMT1 (CORUM) [PMID 25753001]; EP300 (CORUM) [PMID 15782138, 26841870]; EPCAM (CORUM) [PMID 19136966]; ESR1 (CORUM) [PMID 17852416]; FERMT2 (CORUM) [PMID 22699938, 27713156].
CTNNB1 is in a complex with FHL2 (CORUM) [PMID 19136966]; FLOT2 (CORUM) [PMID 16038619]; GID8 (CORUM) [PMID 28829046]; GLIS2 (CORUM) [PMID 17289029]; GSK3B (CORUM) [PMID 10906131, 11157977, 11818547]; HDAC6 (CORUM) [PMID 15782138]; HDGF (CORUM) [PMID 28751441]; HMMR (CORUM) [PMID 26825774]; JUN (CORUM) [PMID 16007074]; JUP (CORUM) [PMID 11113628]; KDR (CORUM) [PMID 18662404]; LEF1 (IntAct/CORUM) [PMID 11212302, 11751639, 14681455, 17113388, 19136966, 21075118 and 1 more]; OVOL2 (CORUM) [PMID 26619963]; PARD3 (CORUM) [PMID 17057644]; PDLIM1 (CORUM) [PMID 26701804]; PKD1 (CORUM) [PMID 11113628, 14718571, 16038619]; PPP2R5A (CORUM) [PMID 11818547]; PTK2 (CORUM) [PMID 11113628]; PXN (CORUM) [PMID 11113628]; SETD7 (CORUM) [PMID 27046831]; SORBS3 (CORUM) [PMID 12657639]; SOX4 (CORUM) [PMID 26841870]; SRC (CORUM) [PMID 11113628]; SUMO1 (CORUM) [PMID 15782138]; TBX5 (CORUM) [PMID 23245941].
CTNNB1 is in a complex with TCF4 (CORUM) [PMID 15782138, 16007074, 26619963]; TCF7L2 (CORUM) [PMID 17072303, 22699938]; TJP1 (CORUM) [PMID 18662404]; TLN1 (CORUM) [PMID 11113628]; VCL (CORUM) [PMID 11113628]; YAP1 (CORUM) [PMID 23245941, 27046831]; YBX1 (CORUM) [PMID 27713156].